Organism: Rattus norvegicus
Source: Gene Ontology annotations
Aspect: biological process
Evidence codes: IBA biological aspect of ancestor; ISO sequence orthology

Genes annotated directly (4):
- Fbxo22 (F-box protein 22): acts upstream of or within, ISO | involved in, IBA
- Hdac4 (histone deacetylase 4): acts upstream of or within, ISO
- Hdac5 (histone deacetylase 5): acts upstream of or within, ISO
- Hdac9 (histone deacetylase 9): acts upstream of or within, ISO

Further genes annotated to more specific terms (8):
Myf6, Lmod3, Myod1, Shox2, Myf5, Bcl2, Myog, Actn3

GO term: regulation of skeletal muscle fiber development
Any process that modulates the frequency, rate or extent of skeletal muscle fiber development. Muscle fibers are formed by the maturation of myotubes. They can be classed as slow, intermediate/fast or fast.
Identifier: GO:0048742
Synonyms: regulation of skeletal muscle fibre development; regulation of skeletal myofiber development; regulation of skeletal myofibre development
Parent terms: is a regulation of myotube differentiation; is a regulation of cell development
Regulates: regulates skeletal muscle fiber development
Child terms with annotated genes: positive regulation of skeletal muscle fiber development (8)
